Organism: Homo sapiens
Source: Alliance of Genome Resources disease annotations
Evidence codes: IAGP association of genotype and phenotype

Associated genes (1):
- YIPF5 (Yip1 domain family member 5): implicated, IAGP

Disease: microcephaly, epilepsy, and diabetes syndrome 2
A microcephaly, epilepsy, and diabetes syndrome that has material basis in homozygous mutation in the YIPF5 gene on chromosome 5q31.
Identifier: DOID:0070831
Synonyms: MEDS2
Parent terms: is a microcephaly, epilepsy, and diabetes syndrome
